NUP54 (Homo sapiens): relations recorded in curated interaction databases

NUP54 interacts with ADD1 (IntAct/BioGRID) [PMID 26496610]; AGR2 (IntAct/BioGRID) [PMID 32296183]; AIRIM (IntAct/BioGRID) [PMID 32296183]; AP1B1 (IntAct/BioGRID) [PMID 32296183]; AP2B1 (IntAct/BioGRID/HPRD) [PMID 16189514, 32296183]; APC (IntAct/BioGRID) [PMID 20936779]; ATG16L1 (BioGRID) [PMID 37689310]; BFSP1 (IntAct/BioGRID) [PMID 28514442, 33961781]; BPIFA1 (IntAct/BioGRID) [PMID 32296183]; C14orf119 (IntAct/BioGRID) [PMID 32296183]; C21orf91 (IntAct/BioGRID) [PMID 32296183]; C9orf78 (BioGRID) [PMID 35241646]; CASP6 (IntAct) [PMID 32814053]; CCDC85B (IntAct/BioGRID/HPRD) [PMID 16189514]; CCHCR1 (IntAct/BioGRID) [PMID 32296183]; CCK (IntAct) [PMID 32814053]; CDC23 (IntAct/BioGRID) [PMID 32296183]; CDK16 (IntAct/BioGRID) [PMID 28514442, 33961781]; CENPH (IntAct/BioGRID) [PMID 32296183]; CEP250 (IntAct/BioGRID) [PMID 28514442, 33961781]; CFTR (IntAct) [PMID 36012204]; CHMP7 (BioGRID) [PMID 35271311]; CIT (BioGRID) [PMID 31586073]; CLIP1 (BioGRID) [PMID 35271311]; COG4 (IntAct/BioGRID) [PMID 28514442, 33961781].
NUP54 interacts with CPNE2 (IntAct/BioGRID) [PMID 28514442, 33961781]; CRNN (IntAct/BioGRID) [PMID 28514442, 33961781]; CTIF (BioGRID) [PMID 29395067]; DCTN3 (IntAct/BioGRID) [PMID 32296183]; DDX19B (BioGRID) [PMID 29395067]; DGCR6 (IntAct/BioGRID) [PMID 24722188]; E2F1 (BIND) [PMID 12808131]; EFHC1 (IntAct/BioGRID) [PMID 32296183]; EIF3F (IntAct/BioGRID) [PMID 32296183]; ETV6 (IntAct/BioGRID) [PMID 35140242]; EXOC1 (IntAct/BioGRID) [PMID 28514442, 31413325, 32296183, 33961781]; EXOC8 (IntAct/BioGRID) [PMID 32296183]; G3BP1 (IntAct) [PMID 34901782]; GARRE1 (BioGRID) [PMID 29395067]; GATA4 (BioGRID) [PMID 35182466]; GDF3 (BioGRID) [PMID 33961781]; GLE1 (BioGRID) [PMID 29395067]; HAPSTR1 (BioGRID) [PMID 33660365]; HAUS1 (IntAct/BioGRID) [PMID 25416956]; HAUS8 (IntAct/BioGRID) [PMID 32296183]; HDAC1 (BioGRID) [PMID 16651408]; HGS (IntAct/BioGRID) [PMID 25416956, 31515488, 32296183]; HMOX2 (IntAct) [PMID 32814053]; HNF4A (BIND) [PMID 14988562]; HOMER1 (IntAct/BioGRID) [PMID 28514442, 32296183, 33961781].
NUP54 interacts with HOMER3 (IntAct/BioGRID) [PMID 28514442, 33961781]; IFI16 (BioGRID) [PMID 25693804]; IFT20 (IntAct/BioGRID) [PMID 25416956, 32296183]; IPO11 (BioGRID) [PMID 29395067]; KLF11 (IntAct) [PMID 32814053]; KPNA1 (BioGRID) [PMID 8707840]; KPNB1 (BioGRID) [PMID 11266456]; KRT15 (IntAct/BioGRID) [PMID 25416956, 31515488]; KRT27 (IntAct/BioGRID) [PMID 32296183]; KRT33B (IntAct/BioGRID) [PMID 32296183]; LAMP2 (IntAct) [PMID 32814053]; LMTK3 (IntAct/BioGRID) [PMID 35384245]; LPXN (IntAct/BioGRID) [PMID 28514442, 33961781]; MAPRE1 (BioGRID) [PMID 35271311]; MAX (BIND) [PMID 12808131]; MYC (BIND/BioGRID) [PMID 12808131, 36424410]; NDE1 (IntAct/BioGRID) [PMID 28514442, 33961781]; NDEL1 (IntAct/BioGRID) [PMID 28514442, 31413325, 33961781]; NEDD1 (IntAct/BioGRID) [PMID 26496610]; NFKBID (IntAct/BioGRID) [PMID 32296183]; NR3C1 (BioGRID) [PMID 27803151]; NTRK1 (BioGRID) [PMID 25921289]; NUMA1 (BioGRID) [PMID 35271311]; NUP107 (IntAct/BioGRID) [PMID 26496610]; NUP133 (IntAct) [PMID 27194810].
NUP54 interacts with NUP153 (BioGRID) [PMID 22939629]; NUP155 (BioGRID) [PMID 34079125]; NUP35 (BioGRID) [PMID 24927568, 32344865]; NUP58 (IntAct/BioGRID) [PMID 25416956, 26496610, 28514442, 30021884, 31515488, 32296183 and 2 more]; NUP62 (IntAct/BioGRID/HPRD) [PMID 8045926, 16189514, 21516116, 25416956, 27194810, 28514442 and 3 more]; NUP62CL (IntAct/BioGRID) [PMID 28514442, 31515488, 33961781]; NUP98 (BioGRID) [PMID 26344197]; NUPR1 (BioGRID) [PMID 32780723]; NUTF2 (IntAct/BioGRID/HPRD) [PMID 8707840, 32296183]; NXF1 (BioGRID) [PMID 29395067]; OBSL1 (BioGRID) [PMID 24711643]; OGT (BioGRID) [PMID 32994395]; OIP5 (IntAct/BioGRID) [PMID 32296183]; PKNOX2 (IntAct/BioGRID) [PMID 32296183]; PLEKHA4 (BioGRID) [PMID 31091453]; POM121 (IntAct) [PMID 27194810]; PRDM7 (IntAct/BioGRID) [PMID 30021884]; PRKN (BioGRID) [PMID 35256949, 35509820]; RAE1 (BioGRID) [PMID 26344197]; RAN (IntAct/BioGRID) [PMID 32814053, 35271311]; RANBP1 (BioGRID) [PMID 35271311]; RNF166 (IntAct/BioGRID) [PMID 26186194, 28514442]; SCLT1 (IntAct/BioGRID) [PMID 26638075]; SERPINB2 (BioGRID) [PMID 33961781]; SERTAD3 (IntAct) [PMID 32296183].
NUP54 interacts with SMYD3 (IntAct/BioGRID) [PMID 32296183]; SOHLH1 (IntAct/BioGRID) [PMID 32296183]; SPEN (BioGRID) [PMID 22939629]; SPG21 (IntAct/BioGRID) [PMID 32296183]; SPSB4 (BioGRID) [PMID 33961781]; SSR1 (HPRD) [PMID 8707840]; STPG4 (BioGRID) [PMID 35831314]; TACC3 (IntAct/BioGRID) [PMID 32296183]; TAF1 (BIND) [PMID 12808131]; TCHP (IntAct/BioGRID) [PMID 32296183]; TEKT1 (IntAct/BioGRID) [PMID 32296183]; TEX12 (IntAct/BioGRID) [PMID 32296183]; TIGD6 (IntAct/BioGRID) [PMID 26496610]; TIPARP (BioGRID) [PMID 35439318]; TLE2 (BioGRID) [PMID 37689310]; TLE3 (BioGRID) [PMID 37689310]; TPM3 (IntAct/BioGRID) [PMID 32296183]; TRIM54 (BioGRID) [PMID 31391242]; TRIM67 (BioGRID) [PMID 36215168]; VCP (BioGRID) [PMID 23443559]; VPS37C (IntAct/BioGRID) [PMID 32296183]; WDFY2 (IntAct/BioGRID) [PMID 26186194, 28514442, 33961781]; WDR59 (IntAct/BioGRID) [PMID 28514442, 33961781]; XPO1 (BioGRID) [PMID 35271311]; ZWINT (IntAct/BioGRID) [PMID 32296183].
NUP54 is in a complex with AAAS (IntAct) [PMID 12791264, 14681455, 23090414, 24315095, 26416747, 27016207 and 3 more]; AHCTF1 (IntAct) [PMID 12791264, 14681455, 23090414, 24315095, 26416747, 27016207 and 3 more]; GLE1 (IntAct) [PMID 12791264, 14681455, 23090414, 24315095, 26416747, 27016207 and 3 more]; NDC1 (IntAct) [PMID 12791264, 14681455, 23090414, 24315095, 26416747, 27016207 and 3 more]; NUP107 (IntAct) [PMID 12791264, 14681455, 23090414, 24315095, 26416747, 27016207 and 3 more]; NUP133 (IntAct) [PMID 12791264, 14681455, 23090414, 24315095, 26416747, 27016207 and 3 more]; NUP153 (IntAct) [PMID 12791264, 14681455, 23090414, 24315095, 26416747, 27016207 and 3 more]; NUP155 (IntAct) [PMID 12791264, 14681455, 23090414, 24315095, 26416747, 27016207 and 3 more]; NUP160 (IntAct) [PMID 12791264, 14681455, 23090414, 24315095, 26416747, 27016207 and 3 more]; NUP188 (IntAct) [PMID 12791264, 14681455, 23090414, 24315095, 26416747, 27016207 and 3 more]; NUP205 (IntAct) [PMID 12791264, 14681455, 23090414, 24315095, 26416747, 27016207 and 3 more]; NUP210 (IntAct) [PMID 12791264, 14681455, 23090414, 24315095, 26416747, 27016207 and 3 more]; NUP214 (IntAct) [PMID 12791264, 14681455, 23090414, 24315095, 26416747, 27016207 and 3 more]; NUP35 (IntAct) [PMID 12791264, 14681455, 23090414, 24315095, 26416747, 27016207 and 3 more]; NUP37 (IntAct) [PMID 12791264, 14681455, 23090414, 24315095, 26416747, 27016207 and 3 more]; NUP42 (IntAct) [PMID 12791264, 14681455, 23090414, 24315095, 26416747, 27016207 and 3 more]; NUP43 (IntAct) [PMID 12791264, 14681455, 23090414, 24315095, 26416747, 27016207 and 3 more]; NUP50 (IntAct) [PMID 12791264, 14681455, 23090414, 24315095, 26416747, 27016207 and 3 more]; NUP58 (IntAct) [PMID 12791264, 14681455, 23090414, 24315095, 26416747, 27016207 and 3 more]; NUP62 (IntAct) [PMID 12791264, 14681455, 23090414, 24315095, 26416747, 27016207 and 3 more]; NUP85 (IntAct) [PMID 12791264, 14681455, 23090414, 24315095, 26416747, 27016207 and 3 more]; NUP88 (IntAct) [PMID 12791264, 14681455, 23090414, 24315095, 26416747, 27016207 and 3 more]; NUP93 (IntAct) [PMID 12791264, 14681455, 23090414, 24315095, 26416747, 27016207 and 3 more]; POM121 (IntAct) [PMID 12791264, 14681455, 23090414, 24315095, 26416747, 27016207 and 3 more]; RAE1 (IntAct) [PMID 12791264, 14681455, 23090414, 24315095, 26416747, 27016207 and 3 more].
NUP54 is in a complex with RANBP2 (IntAct) [PMID 12791264, 14681455, 23090414, 24315095, 26416747, 27016207 and 3 more]; SEC13 (IntAct) [PMID 12791264, 14681455, 23090414, 24315095, 26416747, 27016207 and 3 more]; SEH1L (IntAct) [PMID 12791264, 14681455, 23090414, 24315095, 26416747, 27016207 and 3 more]; TPR (IntAct) [PMID 12791264, 14681455, 23090414, 24315095, 26416747, 27016207 and 3 more].